Organism: Homo sapiens
Source: DoRothEA, low-confidence levels D and E
Confidence scale: A (highest, curated) to E (lowest, predicted from motifs or co-expression)

Confidence E, positive mode of regulation (621):
ABCA5, ABCG1, ABI3BP, ABLIM1, ACADL, ACSF2, ADAMTSL2, ADD3, ADGRV1, ADPGK, AFDN, AIFM2, ALDH1A3, ALDOC, ALS2CL, ANKRD26, ANXA6, AP1G1, AP1G2, ARAP3, ARHGAP17, ARHGAP21, ARHGAP32, ARHGAP39, ARHGAP8,
ARHGEF16, ARHGEF18, ARHGEF38, ARHGEF5, ARPC3, ARRDC1, ASAP3, ASTN2, ATG4B, ATG4D, ATP10B, ATP2C2, ATP5MF, ATP5MF-PTCD1, ATP6V0D1, ATXN3L, B4GALNT2, B4GALNT3, BAIAP2L1, BCL11A, BCL11B, BDH1, BMAL1, BMP8B, BNC2,
BORCS7, BRD7, BRK1, BRME1, BST2, BTLA, BTN2A2, BTNL3, C1RL, C6, CABLES2, CALCOCO2, CAMKK2, CAMP, CAMTA1, CARD14, CASP12, CASP14, CASP7, CATSPERB, CC2D1A, CCDC120, CCDC124, CCDC17, CCDC171,
CCDC178, CCDC18, CCDC50, CCDC78, CCDC88C, CCDC93, CCNJL, CCR4, CCR5, CD53, CD70, CD79B, CDH20, CDH23, CDV3, CEACAM7, CENPC, CEP85, CFAP61, CFC1, CFC1B, CGN, CHD7, CHKA, CLCN5,
CLEC4G, CLMN, CLPS, CLU, CLUH, CMTM4, CNKSR1, CNNM4, CNTN4, CNTROB, COBLL1, CORO2A, COX6B2, CPB1, CPNE1, CRAMP1, CRIPTO, CRLF3, CRYM, CXADR, CYBB, CYP3A5, CYP46A1, CYP4B1, CYP7A1,
CYTH1, D2HGDH, DAAM2, DAGLB, DAPK2, DAPK3, DCAF4L1, DCAF8, DCC, DCST1, DDR1, DGKD, DHFR2, DMKN, DNAH1, DNPH1, DOCK5, DPEP2, DPEP3, DPF3, DPP4, DSE, DUOX1, DUOXA2, DZIP3,
EDN3, EIF2AK4, EIF4ENIF1, ELF3, ELOF1, EMG1, ENTPD5, EPB41L4B, EPB41L5, EPDR1, EPHA1, EPHA10, EPHX2, EPS8L2, ERAP2, ERBB2, ERBB3, ERG, ESPN, ESRRA, ESRRB, ETV1, ETV4, EVI5, EXOC3L1,
EXPH5, EZH2, F11R, FAAH, FAM107B, FANCL, FANK1, FAR2, FARSA, FBF1, FBLN5, FBXL17, FCER2, FCRL6, FGFR3, FHDC1, FHIP1A, FIZ1, FKBP15, FMNL2, FREM2, GAB2, GALNT17, GALNT3, GALNT7,
GAN, GAPDH, GARIN5B, GAS7, GCNT2, GIPC2, GIT2, GK, GLI4, GLIPR2, GNG4, GOLGA2, GOLGA6L9, GOSR1, GPR137, GPR35, GPR55, GRAMD1C, GRB7, GREB1, GRHL2, GRIN2D, GRIN3A, GRTP1, GTF2F1,
GTF2IRD1, H2BC3, HARS1, HCN1, HCN3, HDAC4, HHLA1, HINFP, HIP1R, HOOK1, HOOK2, HOXB6, HOXC4, HOXC5, HOXC6, HPD, HSBP1L1, HSD11B2, HTR2A, HYPK, IDO2, IFI35, IFNA10, IFNA17, IFNA2,
IFNA4, IGSF3, IKZF2, IL10, IL31, ILK, INPP5J, INSL5, INSYN2A, INTS6L, IQCK, ITFG2, ITGAX, ITGB1, ITSN1, IVNS1ABP, IWS1, JAK1, JAK3, KCNIP4, KCNJ14, KCNK13, KDM3B, KIAA0513, KIAA0586,
KIAA1217, KIAA1614, KIF2C, KLF5, KLHL40, KLK13, KLK3, KLRD1, KRT73, KRT74, KRTAP19-2, KRTAP19-8, KRTAP5-6, KRTAP9-1, LARP4B, LIG1, LIMK2, LIPH, LIPJ, LITAF, LLGL2, LMTK3, LPO, LRRC1, LRRC20,
LRRFIP2, MAK, MAP1LC3B2, MAP2K7, MAP3K1, MAP3K4, MAP3K9, MAPK10, MAPKBP1, MARK2, MARVELD3, MB, MBD3L1, MDM4, MED23, MEFV, METTL9, MFHAS1, MICOS10, MICOS10-NBL1, MIGA2, MINK1, MISP3, MITF, MOCOS,
MOGAT3, MPI, MPZL3, MRAP2, MROH1, MRPS25, MSI1, MSMO1, MTHFR, MTMR3, MX1, MYO5B, MYO6, MYRF, N4BP1, NAA40, NBPF11, NCOR1, NDFIP2, NDRG2, NDUFS2, NECTIN4, NEDD4L, NEIL1, NEK1,
NELFA, NFASC, NFIB, NFRKB, NIBAN3, NIPAL3, NLRC3, NLRP12, NMNAT3, NMT2, NOS1AP, NOXA1, NPAS1, NPAS4, NPEPL1, NPFFR2, NSD2, NSUN5, NUCB2, NUDC, ODF1, OOEP, OR13C2, OR13C5, OR8H1,
OSBPL2, OSGIN1, PABPC1L, PABPN1, PAG1, PALM, PARD6B, PATJ, PCP2, PDE4D, PDE7A, PDK3, PDSS1, PES1, PGM1, PHACTR4, PHEX, PHLDB3, PI16, PIEZO2, PIK3C3, PKD1L2, PKDREJ, PKMYT1, PLA2G15,
PLCB4, PLEKHA7, PLEKHH1, PLXNB1, PLXNB3, POLR2C, POLR2J3, POTEB, POTEB2, POTEG, POTEH, POTEM, POU5F1, PPARA, PPIP5K1, PPP1CA, PPP1R13B, PPP1R13L, PPP1R36, PROM2, PRSS22, PRUNE2, PSD4, PSG3, PTGIR,
PTPRE, PTPRR, PUS1, PYDC1, RAB11FIP4, RAB17, RABL6, RAD23B, RALGPS1, RAMAC, RAP1GAP, RAPGEFL1, RASA4, RASA4B, RASEF, RASGRP3, RASSF5, RBM17, REG3G, REPS1, RHOA, RHOV, RIMKLB, RIPK3, RIPK4,
RMI2, RNF39, RNF43, RNF44, RNPEP, RORC, RP1, RPN1, RPS6KA1, RPS6KB2, RRAGA, RRP1B, RRP9, RSAD1, RSF1, RSU1, RTKN, RTN1, RTTN, RUFY1, RYR1, S100A5, SACK1F, SAE1, SAMD10,
SBF2, SCGB3A2, SCN5A, SCNN1A, SCYL1, SDF4, SEC11A, SEC24D, SEC61A2, SEMA4D, SERPINA4, SETD6, SETSIP, SH3D19, SLC17A3, SLC17A4, SLC1A6, SLC22A23, SLC22A5, SLC23A2, SLC24A4, SLC25A14, SLC26A6, SLC38A9, SLC39A3,
SLC46A3, SLC4A11, SLC51A, SLC52A1, SLC5A1, SLC5A9, SLC9A3, SMARCD3, SMC1B, SMCO1, SMPD4, SMR3A, SMR3B, SNRNP35, SOX6, SPACA5, SPDYA, SPDYE1, SPDYE5, SPEF1, SRGAP2, SRPK3, ST3GAL6, STEAP2, STK11,
STK40, STRADB, STRC, STRN4, STXBP2, SULF1, SULT1A1, SYN3, TAS2R40, TBATA, TBC1D3B, TBX15, TCF20, TCF23, TCL1B, TFAP2C, TGFA, TGFBI, TGM2, THAP3, TIPIN, TJP3, TLE2, TLE3, TMC1,
TMC4, TMEM102, TMEM170A, TMEM41B, TMEM63B, TMEM63C, TMPRSS13, TNFRSF25, TNNI3K, TOP6BL, TOX2, TRAF4, TRIP11, TRMT11, TRPS1, TSBP1, TSEN54, TSR2, TTC16, TTLL12, TTLL4, TUBG2, TULP3, TULP4, TXNL1,
UBA1, UBE3D, UBXN2A, UGT2A3, UNC119B, UQCRHL, USH1C, USP43, VANGL2, VDAC1, VIL1, WASHC2A, WASHC2C, WDFY2, WDR37, WDR55, WDR59, WFIKKN2, WNT5B, XCL1, XRCC2, YDJC, ZACN, ZBTB18, ZBTB43,
ZBTB48, ZBTB5, ZC3H12D, ZC3H8, ZFYVE1, ZFYVE27, ZKSCAN1, ZKSCAN8, ZNF114, ZNF157, ZNF165, ZNF208, ZNF423, ZNF431, ZNF527, ZNF598, ZNF77, ZNF844, ZNF91, ZSCAN2, ZYG11A

Transcription factor: NR6A1 (nuclear receptor subfamily 6 group A member 1)
